# negative regulation of granulocyte colony-stimulating factor production

Organism: Sus scrofa
Source: Gene Ontology annotations
Aspect: biological process
Evidence codes: IEA electronic annotation

Any process that stops, prevents, or reduces the frequency, rate, or extent of production of granulocyte colony stimulating factor.

Genes annotated directly (1):
- HAVCR2 (hepatitis A virus cellular receptor 2): involved in, IEA

Identifier: GO:0071656
Synonyms: negative regulation of colony stimulating factor 3 (granulocyte) production; negative regulation of CSF3 production; negative regulation of filgrastim production; negative regulation of G-CSF production; negative regulation of granulocyte colony stimulating factor production; negative regulation of lenograstim production
Parent terms: is a regulation of granulocyte colony-stimulating factor production; is a negative regulation of macrophage colony-stimulating factor production
Regulates: negatively regulates granulocyte colony-stimulating factor production
